hsa-miR-485-3p
Homo sapiens, miRecords validated targets

Validated targets (1):
- NTRK3 (neurotrophic receptor tyrosine kinase 3): PMID 19370765
